Structure: mammary bud
Species: Mus musculus
Database: Alliance of Genome Resources curated wild-type expression
Identifier: EMAPA:35536
Parent terms: is a mammary gland primordium
Aspect: anatomical structure

Genes expressed here (47):
- Bmp2 (bone morphogenetic protein 2): (TS22, northern) PMID:8787747
- Opcml (opioid binding protein/cell adhesion molecule-like): (TS21, RNA in situ) PMID:39349721
- Lsamp (limbic system-associated membrane protein): (TS21, RNA in situ) PMID:39349721
- Esrp1 (epithelial splicing regulatory protein 1): (TS20, RNA in situ) PMID:23233200
- Edar (ectodysplasin-A receptor): (TS21, RNA in situ) PMID:26581094; (TS20, RNA in situ) PMID:26581094
- Erbb2 (erb-b2 receptor tyrosine kinase 2): (TS20, immunohistochemistry) PMID:17960183; (TS22, immunohistochemistry) PMID:17960183
- Pth1r (parathyroid hormone 1 receptor): (TS20, RNA in situ) PMID:10409496
- Ntmt2 (N-terminal Xaa-Pro-Lys N-methyltransferase 2): (TS21, RNA in situ) PMID:39349721
- Rarb (retinoic acid receptor, beta): (TS20, RNA in situ) PMID:22387209; (TS20, immunohistochemistry) PMID:22387209
- Ntn1 (netrin 1): (TS20, RNA in situ) PMID:12351186
- Pdgfa (platelet derived growth factor, alpha): (TS22, RNA in situ) PMID:1451656
- Lgr4 (leucine-rich repeat-containing G protein-coupled receptor 4): (TS20, RNA in situ) PMID:26581094
- Negr1 (neuronal growth regulator 1): (TS20, RNA in situ) PMID:39349721; (TS21, RNA in situ) PMID:39349721
- Tbx3 (T-box 3): (TS21, RNA in situ) PMID:26581094; (TS20, RNA in situ) PMID:26581094
- Msx1 (msh homeobox 1): (TS22, northern) PMID:8787747
- Nrg2 (neuregulin 2): (TS20, RNA in situ) PMID:17960183; (TS20, immunohistochemistry) PMID:17960183; 1 more
- Esr1 (estrogen receptor 1 (alpha)): (TS20, RNA in situ) PMID:10330493
- Rplp0 (ribosomal protein lateral stalk subunit P0): (TS22, northern) PMID:8787747
- Nme1 (NME/NM23 nucleoside diphosphate kinase 1): (TS20, knock-in reporter) PMID:12848338
- Nrg1 (neuregulin 1): (TS20, immunohistochemistry) PMID:17960183
- Egfr (epidermal growth factor receptor): (TS20, RNA in situ) PMID:17960183; (TS20, immunohistochemistry) PMID:17960183; 2 more
- Foxi3 (forkhead box I3): (TS20, RNA in situ) PMID:23441037
- Unc5d (unc-5 netrin receptor D): (TS20, RNA in situ) PMID:12351186
- Pthlh (parathyroid hormone-like peptide): (TS20, RNA in situ) PMID:10409496; (TS21, RNA in situ) PMID:26581094
- Erbb4 (erb-b2 receptor tyrosine kinase 4): (TS22, immunohistochemistry) PMID:16140987; (TS20, immunohistochemistry) PMID:17960183; 2 more
- Mki67 (antigen identified by monoclonal antibody Ki 67): (TS21, immunohistochemistry) PMID:22509524
- Septin9 (septin 9): (TS20, RNA in situ) PMID:12039034
- Kremen2 (kringle containing transmembrane protein 2): (TS20, RNA in situ) PMID:26581094
- Unc5b (unc-5 netrin receptor B): (TS20, RNA in situ) PMID:12351186
- Dact1 (dishevelled-binding antagonist of beta-catenin 1): (TS20, knock-in reporter) PMID:24681206
- Wnt10b (WNT family member 10B): (TS22, RNA in situ) PMID:22509524; (TS22, RNA in situ) PMID:26581094; 7 more
- Nrg4 (neuregulin 4): (TS20, immunohistochemistry) PMID:17960183
- Erbb3 (erb-b2 receptor tyrosine kinase 3): (TS20, immunohistochemistry) PMID:17960183; (TS21, immunohistochemistry) PMID:17960183
- Ascl4 (achaete-scute family bHLH transcription factor 4): (TS20, RNA in situ) PMID:38770834
- Sox11 (SRY (sex determining region Y)-box 11): (TS20, RNA in situ) PMID:9337129; (TS20, immunohistochemistry) PMID:33969421; 1 more
- S1pr2 (sphingosine-1-phosphate receptor 2): (TS20, RNA in situ) PMID:18924241
- Epcam (epithelial cell adhesion molecule): (TS21, immunohistochemistry) PMID:22509524
- Ctnnb1 (catenin beta 1): (TS21, RNA in situ) PMID:22509524; (TS20, RNA in situ) PMID:26581094; 1 more
- Msx2 (msh homeobox 2): (TS22, northern) PMID:8787747
- Dusp6 (dual specificity phosphatase 6): (TS20, RNA in situ) PMID:12128234
- Wnt10a (WNT family member 10A): (TS20, RNA in situ) PMID:26581094
- Esr2 (estrogen receptor 2 (beta)): (TS20, RNA in situ) PMID:10330493
- Nrg3 (neuregulin 3): (TS21, immunohistochemistry) PMID:16140987; (TS21, immunohistochemistry) PMID:17960183; 3 more
- Lef1 (lymphoid enhancer binding factor 1): (TS20, immunohistochemistry) PMID:22509524; (TS21, RNA in situ) PMID:11782400; 6 more
- Spry1 (sprouty RTK signaling antagonist 1): (TS20, knock-in reporter) PMID:27621461
- S1pr3 (sphingosine-1-phosphate receptor 3): (TS20, RNA in situ) PMID:18924241
- Bmp4 (bone morphogenetic protein 4): (TS22, northern) PMID:8787747
